Cell type: T cell, Colorectum, Colorectum Cancer
Species: Homo sapiens
Database: CellMarker 2.0
Cell Ontology: CL:0000084
Papers: Clinical significance of costimulatory molecule B7-H3 expression on CD3(+) T cells in colorectal carcinoma. Chinese medical journal 2013 (PMID 23981607)
Tissue: Colorectum
Condition: Colorectum Cancer

Marker genes (1):
- CD3: experiment (PMID 23981607)
